sulfatide binding (GO:0120146)
Homo sapiens, miEAA, GO Annotations indirect mature

microRNAs (55):
- hsa-miR-502-5p
- hsa-miR-301b-3p
- hsa-miR-16-5p
- hsa-miR-455-3p
- hsa-miR-15b-5p
- hsa-miR-124-3p
- hsa-miR-877-3p
- hsa-miR-8485
- hsa-miR-4271
- hsa-miR-208a-5p
- hsa-miR-381-3p
- hsa-miR-2110
- hsa-miR-339-5p
- hsa-miR-320a-3p
- hsa-miR-192-5p
- hsa-miR-34a-5p
- hsa-miR-6841-3p
- hsa-miR-324-5p
- hsa-miR-6513-3p
- hsa-miR-29c-3p
- hsa-miR-3666
- hsa-miR-208b-5p
- hsa-miR-6516-5p
- hsa-miR-219a-2-3p
- hsa-miR-26b-5p
- hsa-miR-3150a-3p
- hsa-miR-301a-3p
- hsa-miR-300
- hsa-miR-7-5p
- hsa-miR-501-5p
- hsa-miR-454-3p
- hsa-miR-219b-3p
- hsa-miR-215-5p
- hsa-miR-4671-3p
- hsa-miR-130b-3p
- hsa-miR-6763-5p
- hsa-miR-5092
- hsa-miR-29a-3p
- hsa-miR-6499-3p
- hsa-miR-4725-3p
- hsa-miR-130a-3p
- hsa-miR-92b-5p
- hsa-miR-877-5p
- hsa-miR-6780b-5p
- hsa-miR-6810-5p
- hsa-miR-451b
- hsa-miR-3191-3p
- hsa-miR-6716-5p
- hsa-miR-4295
- hsa-miR-6857-5p
- hsa-miR-184
- hsa-miR-615-3p
- hsa-miR-8055
- hsa-miR-450a-2-3p
- hsa-miR-1915-5p
